Gene list: PMC6838672 F3
Species: Homo sapiens
Database: Enrichr library PFOCR Pathways 2023
Study: PMC6838672
Set type: genes read from a pathway figure of a published paper
Resource: https://pfocr.wikipathways.org/

Genes (10):
BRAF, CDC42, CDK2, CDK7, CDK9, NLK, PAK1, PAK2, PAK3, PKD2
